Organism: Drosophila melanogaster
Source: Alliance of Genome Resources disease annotations
Evidence codes: IEA electronic annotation

Associated genes (1):
- ebi (ebi): implicated via orthology, IEA based on TBL1X (Hsa)

Disease: congenital nongoitrous hypothyroidism 8
A congenital hypothyroidism characterized by relatively mild central hypothyroidism that has material basis in heterozygous or hemizygous mutation in the TBL1X gene on chromosome Xp22.3-p22.2.
Identifier: DOID:0111837
Synonyms: CHNG8; TBL1X-related condition
Parent terms: is a autosomal dominant disease; is a Congenital Nongoitrous Hypothyroidism
